Disease: nonprogressive cerebellar ataxia with mental retardation
Species: Rattus norvegicus
Database: Alliance of Genome Resources disease annotations
Description: An autosomal dominant cerebellar ataxia that is characterized by early onset of nonprogressive cerebellar ataxia, developmental delay, intellectual impairment and cerebellar atrophy, and has material basis in autosomal dominant inheritance of mutation in the CAMTA1 gene.
Identifier: DOID:0050998
Synonyms: CAMTA1-related condition; CAMTA1-RELATED DISORDERS; CANPMR; CECBA; CEREBELLAR DYSFUNCTION WITH VARIABLE COGNITIVE AND BEHAVIORAL ABNORMALITIES; NONPROGRESSIVE CEREBELLAR ATAXIA WITH INTELLECTUAL DISABILITY
Parent terms: is a intellectual disability; is a autosomal dominant cerebellar ataxia
Evidence codes: IEA electronic annotation

Associated genes (1):
- Camta1 (calmodulin binding transcription activator 1): implicated via orthology, IEA based on CAMTA1 (Hsa)
